mitral valve disease
Drosophila melanogaster, Alliance of Genome Resources disease annotations

Identifier: DOID:61
Synonyms: chronic rheumatic mitral valve; disease of mitral valve; Mitral RH valve dis.; rheumatic disease of mitral valve; Rheumatic mitral insufficiency; rheumatic mitral valve changes
Parent terms: is a heart valve disease
Child terms with annotated genes: mitral valve insufficiency (2); mitral valve prolapse (25)
Evidence codes: IEA electronic annotation

Associated genes (8):
- Ance-3 (Ance-3): implicated via orthology, IEA based on ACE (Hsa)
- CG7560 (uncharacterized protein): implicated via orthology, IEA based on MTHFR (Hsa)
- Ance-2 (Ance-2): implicated via orthology, IEA based on ACE (Hsa)
- Acer (Angiotensin-converting enzyme-related): implicated via orthology, IEA based on ACE (Hsa)
- Ance-5 (Ance-5): implicated via orthology, IEA based on ACE (Hsa)
- Ance-4 (Ance-4): implicated via orthology, IEA based on ACE (Hsa)
- Ance (Angiotensin converting enzyme): implicated via orthology, IEA based on ACE (Hsa)
- nompB (no mechanoreceptor potential B): implicated via orthology, IEA based on Ift88 (Mmu)

Further genes annotated to more specific terms (21):
- cher (cheerio)
- ds (dachsous)
- DZIP1 (DZIP1)
- Lgr1 (Leucine-rich repeat-containing G protein-coupled receptor 1)
- nec (necrotic)
- Spn27A (Serpin 27A)
- Spn28B (Serpin 28B)
- Spn28Da (Serpin 28Da)
- Spn28Db (Serpin 28Db)
- Spn28F (Serpin 28F)
- Spn31A (Serpin 31A)
- Spn38F (Serpin 38F)
- Spn42Dd (Serpin 42Dd)
- Spn43Aa (Serpin 43Aa)
- Spn47C (Serpin 47C)
- Spn53F (Serpin 53F)
- Spn55B (Serpin 55B)
- Spn88Ea (Serpin 88Ea)
- Spn88Eb (Serpin 88Eb)
- Tak1 (TGF-beta activated kinase 1)
- Takl1 (Tak1-like 1)
